# benzyl isothiocyanate CTD 00001509

Organism: Homo sapiens
Source: Enrichr library DSigDB
Set type: genes related to a drug: targets, kinase assay hits, perturbation signatures and literature links
Resource: http://tanlab.ucdenver.edu/DSigDB/DSigDBv1.0/

Genes (14):
ALDH1A1, CDKN1A, CYP3A4, GADD45A, GSR, GSTM1, GSTP1, HSPB1, MMP7, NDRG1, NFE2L2, PPARG, TXNRD1, VDR
